Organism: Homo sapiens
Source: Enrichr library Rummagene signatures
Set type: gene sets mined from supplementary tables of open-access papers
Resource: https://rummagene.com/

Labelled down (202):
BTLA, NDUFAF1, WDR1, MAP2K4, METTL25, RPL36, SERPING1, CD244, SERPINB8, DOK2, APC2, APOL3, TICAM2, B2M, RANBP3, RACK1, PPP3CC, CYTH4, RPS8, ARL6IP5, EHD1, COPS4, UBE2G1, HLA-DQB2, SNX20,
CD101, ACTB, CYLD, HLA-DQB1, DDX60, CD8A, HERC3, KAT5, KLRK1, CXCL13, YBEY, TMTC2, UBA52, SLAMF6, RFESD, FLII, KLRC4-KLRK1, HPF1, NCF1B, GSTM4, PLA2G3, IKZF1, PHF23, RPS27L, LTA,
TXNL1, EIF4B, WAS, ARHGAP30, ADH1A, RASAL3, TSPAN12, MBLAC2, GM2A, DPYD, XCL2, TRAF3IP3, ATP10D, PLCL2, GBP3, FBXO7, IGFLR1, PFN1, NKG7, RHOG, CD69, BMAL1, FAM114A2, KIF13A, LIAS,
ZYX, DMXL1, SRGN, HCLS1, RPS23, GZMA, CXCR6, SH2D1B, CD247, ACSF3, CDC37L1, CSF1R, MAX, AQP1, FERMT3, PAM, ABCD4, MUL1, FCGR2C, GNGT2, SLC25A28, TANC1, SLA2, ADH1B, TRIM69,
CORO1C, SKP1, CD82, UBA7, PDE4D, SLC66A2, CCDC32, ANKHD1, EVI2A, HSCB, ARF6, ZDHHC18, SLK, HS3ST3B1, TCF25, ANKHD1-EIF4EBP3, ABRAXAS1, ADH5, APOL1, NCF1, DEF6, GBP1, APOL4, FEM1C, BTF3,
PXK, PRF1, GRAP2, ZFYVE28, ANO6, ANKRD22, ADPRM, CHIC2, SLC28A2, ARHGAP25, DPEP2, STX11, FCRL6, ADH1C, NEK1, RPL9, IL15, RGS10, CD3E, CAPNS1, MOB3B, MAFB, CCR2, FOXJ2, FCGR2A,
SLC25A46, WIPF1, FCGBP, APOL2, TET2, SMN1, RPL10A, SH3RF2, RAB18, HMGN5, BIN2, MED31, CD3D, CLPP, PIGY, NDUFAF2, SMN2, LAG3, KDM4B, CCDC25, SELPLG, MAP2K5, HERC6, GBP2, TMEM140,
RNASEK, FRG1, SPIB, APC, PELO, CRYBB1, ABI3, RPS9, XCL1, HINT1, CD209, CTSW, RPL11, CCL5, NCF1C, ARHGAP9, RPS3A, HSPA4L, BMX, RPL34, FCGR2B, PLEKHO2, R3HCC1, USP25, SPN,
MATK, OPTN

Gene list: PMC8660849-41598 2021 3027 MOESM13 ESM.xlsx-Down CIN excl-Supplementary Table 2 Differentially Expressed Genes In STAD Subtypes
Study: PMC8660849
